# ILK

Organism: Homo sapiens
Source: miEAA, NPInter mature

microRNAs (8):
hsa-miR-532-3p, hsa-miR-613, hsa-miR-33a-3p, hsa-miR-744-3p, hsa-miR-518c-3p, hsa-miR-205-5p, hsa-miR-877-3p, hsa-miR-516b-3p
